Organism: Mus musculus
Source: miEAA, NPInter mature

microRNAs (4):
mmu-miR-7670-3p mmu-miR-204-5p mmu-miR-151-3p mmu-miR-211-5p

microRNA set: NONMMUG042947
